microRNA set: LGALS9C
Species: Homo sapiens
Database: miEAA, miRTarBase mature

microRNAs (1):
- hsa-miR-335-5p
